# lateral prostatic interstitium

Organism: Mus musculus
Source: Alliance of Genome Resources curated wild-type expression
Aspect: anatomical structure

Genes expressed here (3):
- Dnmt1 (DNA methyltransferase 1): (TS28, RNA in situ)
- Kdm1a (lysine (K)-specific demethylase 1A): (TS28, RNA in situ)
- Srd5a2 (steroid 5 alpha-reductase 2): (TS28, RNA in situ)

Further genes annotated to more specific terms (1):
Acta2

Identifier: EMAPA:29830
Parent terms: part of lateral prostate gland
Child terms with annotated genes: smooth muscle of lateral prostate (1); rest of interstitium of lateral prostate (3)
